pheochromocytoma/paraganglioma syndrome 1
Rattus norvegicus, Rat Genome Database disease ontology annotations

A paraganglioma characterized by the development of neuroendocrine tumors, usually in adulthood that has material_basis_in heterozygous mutation in the SDHD gene.

Identifier: DOID:0061216
Synonyms: familial paragangliomas, 1; Paragangliomas 1; Paragangliomas, Familial Nonchromaffin, 1; PGL1; PPGL1
Parent terms: is a Hereditary Paraganglioma-Pheochromocytoma Syndromes
Child terms with annotated genes: Paragangliomas with Sensorineural Hearing Loss (1)
Evidence codes: ISO sequence orthology

Genes annotated directly (3):
- Cartpt (CART prepropeptide): ISO from ClinVar PMID:25741868
- Sdha (succinate dehydrogenase complex flavoprotein subunit A): ISO from ClinVar PMID:25720320
- Sdhd (succinate dehydrogenase complex subunit D): ISO from OMIM; ISO from ClinVar PMID:10657297

Genes annotated directly: ISO from ClinVar (55):
Afg3l2 Als2 Apeh B9d1 Cacna1d Ccdc30 Cdc27 Cdk5rap2 Cdk5rap3 Coa8 Cox15 Csde1 Cstf1 Ddx19a Eif3e Enox2 Fem1b Ganab Gmpr Hes1 Hsp90aa1 Ide Lipj Malt1 Mier2
Mtm1 Nsmce4a Pcyox1 Pex3 Phc3 Pik3c2a Pilral1 Pip4k2b Pou2f1 Prkar1a Psme4 Ptk6 Ptprd Rars2 Riok1 Riox2 Rsrc2 Samd15 Sirt6 Stk40 Tfr2 Tmem208 Tp53bp1 Trim31 Tsga10
Tsga13 Usp9x Vezt Vsig4 Xpot
